Organism: Homo sapiens
Source: DoRothEA, low-confidence levels D and E
Confidence scale: A (highest, curated) to E (lowest, predicted from motifs or co-expression)

Confidence E, positive mode of regulation (264):
SYT4, ZIC5, CAMK4, SULT4A1, CDK5R2, CELF3, CELSR3, KCNK10, GPR158, SERTM1, KIF5A, KCNJ6, TTBK1, NOL4, SCG3, KCNC1, CNIH2, CACNG7, SNAP91, CELF4, LIX1, GAP43, VWC2, CASKIN1, MAPK8IP2,
FBXL16, CPLX2, ATP8A2, CA10, RAP1GAP, UCHL1, BRINP1, CAMK2N2, ERICH3, GLRA2, NMNAT2, RAB3B, FUT9, GNG3, SYNGR3, TRH, VGF, STXBP5L, GNAO1, TMEM63C, TMEM196, SYT13, KNDC1, AMER2, SYT5,
KCNH2, OPRD1, TMCC2, RIMBP2, CDH10, SV2C, UNC13A, NEUROD1, ATCAY, FAM222A, FAIM2, ABCC8, SNAP25, SLC4A10, KCNJ5, PPM1E, OGDHL, CACNG2, DSCAM, SLC17A6, TMEM151B, NEFM, TUBB4A, ZSCAN1, ZIC4,
ST8SIA5, SCG5, PPP2R2C, CHGA, NGB, HS3ST5, PLCH2, PIANP, ETNPPL, AMER3, ELAVL3, ABCG4, NOS1, UNC79, GDAP1L1, NEFL, UNC80, CACNA1B, MYBPHL, SYT14, FRMPD2, RIT2, PLPPR5, TM4SF4, GABRG2,
ACTL6B, ATP2B3, CTNNA2, HCN1, GRIN1, TRIM67, SPOCK3, SYT6, PRR36, CPNE6, SCRT1, TLCD3B, SYN1, OLFM3, NRCAM, INA, RALYL, SLC10A4, BSN, SNCB, ATP1A3, HPCAL4, DIRAS2, FAM163A, NYAP1,
C2orf80, NKX2-2, FNDC9, SCGN, LGI3, GABRA6, AP3B2, HCN2, SH3GL2, PVALB, NALCN, DGKK, COL4A3, MLLT11, SAMD11, CHGB, LHFPL4, ELAVL4, DPYSL5, SVOP, PCDH8, GRIA2, TNR, SEZ6L, FSTL5,
SLC9A7, ARVCF, GFAP, DNAJC6, GALNT8, MEGF11, PACSIN1, RGS7, EEF1A2, ARHGEF4, NCAN, JPH3, CACNA1D, RIMS2, GRM4, SGSM1, MARCHF4, ARX, PTPRN, SUSD4, RUNDC3A, CHST8, TMEM151A, KIF1A, JAKMIP1,
PNOC, TMEM132D, C4orf50, SLIT1, ZFR2, P2RX6, OPALIN, CEND1, TMEM130, KCNJ9, CBLN2, TAGLN3, CKMT1B, VSTM2L, ST8SIA3, SHISA7, BCAS4, MAST1, CAMK2G, SPHKAP, TMEM145, NDRG4, APLP1, SCN3B, SLC1A6,
CADPS, KRT27, ARHGAP36, TCEAL6, CCDC187, KIAA0319, MAP7D2, NPM2, GNG4, BAIAP3, SEPTIN3, CDH22, VAT1L, DCX, CARMIL3, TMEM179, HAO2, KSR2, UGT3A2, ARPP21, ZNF804A, FRMPD1, ZDHHC22, SLC6A17, STMN2,
FBXO2, SYNPR, ADD2, INSM1, LMTK3, CHRNB2, PSD, SCN1A, DLL3, CAMK2B, GRAMD1B, ATP6V0E2, KCNQ2, RAB3C, CALY, SLC12A5, SHISA8, DDX25, TRPM3, GABRA3, UNC5A, SEZ6, COL4A4, RAB3A, SYP,
SLC7A14, CELF5, ACHE, SNTG1, LRRC55, SCN2A, FBLL1, SCAMP5, MYT1L, NRSN1, RPH3A, GALNT14, CACNA1A, XKR7

Transcription factor: MYT1 (myelin transcription factor 1)
